Organism: Homo sapiens
Source: Alliance of Genome Resources disease annotations
Evidence codes: IAGP association of genotype and phenotype

Associated genes (1):
- TNC (tenascin C): implicated, IAGP

Disease: autosomal dominant nonsyndromic deafness 56
An autosomal dominant nonsyndromic deafness that has material basis in mutation in the TNC gene on chromosome 9q33.
Identifier: DOID:0110581
Synonyms: autosomal dominant deafness 56; AUTOSOMAL DOMINANT NONSYNDROMIC HEARING LOSS 56; DFNA56
Parent terms: is a autosomal dominant nonsyndromic deafness
